Organism: Homo sapiens
Source: Enrichr library Rummagene signatures
Set type: gene sets mined from supplementary tables of open-access papers
Resource: https://rummagene.com/

Labelled up (129):
ADAMTS6 ADAT2 ADIPOR1 AKIRIN1 ALPK3 ANKRD52 AQP2 ATOSB ATXN7L3 CACNA1C CADM3 CADM4 CBFA2T2 CCPG1 CD59 CD72 CDK6 CDRT4 CEP350 CHD2 CHRM1 CIITA CLIP2 COL6A3 CPLX3
CYTH1 DDX6 DLX6 DMTN DTX1 EBF1 EDC3 FAIM2 FAT3 FAXDC2 FBXO41 FBXO6 FHIP2B FKBP4 FOXP1 FZD8 GABRA3 GALM GNG7 GSE1 HIPK2 HOXD13 IER2 IGF2BP2 IGF2BP3
IGSF1 IGSF9B IP6K1 IRAG1 KANSL1L KCTD20 KCTD5 KIAA0319L KIF3B KLF13 LACC1 LARP1 LIN28A MECP2 MEF2D MICAL3 MLEC MTMR3 MTURN NECAP1 NECTIN2 NEO1 NFE2L1 NIPBL NSD2
PADI2 PAPOLB PARM1 PDAP1 PKM PLEKHG3 POLM PPARA PPP3CB PSMD10 PTGIS RAB22A RAB5B RBPJL RMND5A RNF8 RTL9 SCAMP5 SEC14L5 SEC62 SEMA3G SEMA4G SFXN5 SLC24A3 SLC35E4
SLC35F1 SLC35F6 SRPX2 STX1B SUPT16H SV2B TBC1D1 TBKBP1 TET2 TEX261 TFAP2E TGIF2 TMEM106A TMEM184B TMEM35A TMIE TNRC6B TRIB3 TXLNA UBE2Q1 UBE2W UCN2 URM1 VPS25 WASL
ZBTB47 ZIC4 ZNF362 ZNF664

Gene set: PMC2896697-425939.f1.xls-UP-hsa-mir-1254
Study: PMC2896697
